Organism: Homo sapiens
Source: Enrichr library Rare Diseases AutoRIF Gene Lists
Set type: genes associated with a disease
Resource: https://amp.pharm.mssm.edu/geneshot/

Genes (10):
MMD, NTHL1, PKD1, PKD2, PKHD1, POMC, PTEN, RAB26, TSC1, TSC2

Gene list: Polycystic kidneys severe infantile with tuberous sclerosis
